Organism: Arabidopsis thaliana
Source: Gene Ontology annotations
Aspect: molecular function
Evidence codes: IEA electronic annotation

Genes annotated directly (2):
- AT3G60070 (Major facilitator superfamily protein): enables, IEA
- AT2G44280 (Major facilitator superfamily protein): enables, IEA

Further genes annotated to more specific terms (36):
PMT2, UPS5, CCC1, SUT4, CLC-A, GTR2, PMT5, INT1, SUC6, INT4, INT2, UPS1, SUC2, AT3G19940, MSS1, UPS2, SUC1, SUC7, CLC-B, SUT2, AT2G20780, PMT6, AT2G18480, UPS4, HAK5,
SUC9, UPS3, SUC5, PDE135, STP4, NAT12, INT3, GTR1, SUC8, PMT1, PGLCT

GO term: symporter activity
Enables the active transport of a solute across a membrane by a mechanism whereby two or more species are transported together in the same direction in a tightly coupled process not directly linked to a form of energy other than chemiosmotic energy.
Identifier: GO:0015293
Parent terms: is a secondary active transmembrane transporter activity
Child terms with annotated genes: solute:monoatomic cation symporter activity (36)
